Organism: Canis lupus familiaris
Source: Gene Ontology annotations
Aspect: biological process
Evidence codes: IEA electronic annotation; ISS sequence or structural similarity

Genes annotated directly (1):
- ARHGEF2 (Rho/Rac guanine nucleotide exchange factor 2): involved in, IEA; ISS

Further genes annotated to more specific terms (2):
- DOCK7 (dedicator of cytokinesis 7)
- RAB10 (RAB10, member RAS oncogene family)

GO term: asymmetric neuroblast division
The process resulting in the physical partitioning and separation of a neuroblast into two daughter cells with different developmental potentials.
Identifier: GO:0055059
Parent terms: is a asymmetric cell division; is a cell fate commitment; is a neuroblast division
Child terms with annotated genes: establishment or maintenance of neuroblast polarity (2)
